ubiquitin conjugating enzyme activity
Caenorhabditis elegans, Gene Ontology annotations

Isoenergetic transfer of ubiquitin from one protein to another via the reaction X-ubiquitin + Y = Y-ubiquitin + X, where both the X-ubiquitin and Y-ubiquitin linkages are thioester bonds between the C-terminal glycine of ubiquitin and a sulfhydryl side group of a cysteine residue.

Identifier: GO:0061631
Parent terms: is a ubiquitin-protein transferase activity; is a ubiquitin-like protein conjugating enzyme activity
Aspect: molecular function
Evidence codes: EXP inferred from experiment; IBA biological aspect of ancestor; IDA direct assay; IEA electronic annotation; IMP mutant phenotype; ISS sequence or structural similarity; NAS non-traceable author statement

Genes annotated directly (7):
- ubc-13 (Ubiquitin-conjugating enzyme E2 13): enables, EXP PMID:15530417; IEA; IBA
- ubc-15 (UBC core domain-containing protein;UBIQUITIN_CONJUGAT_2 domain-containing protein;Ubiquitin-conjugating enzyme E2 J2): enables, IEA
- wwp-1 (E3 ubiquitin-protein ligase wwp-1): enables, IDA PMID:19553937; IDA PMID:23578927; IDA (has input klf-1) PMID:24805825
- ubc-1 (Ubiquitin-conjugating enzyme E2 1): contributes to, IDA PMID:15530417 | enables, IDA PMID:7546294; IDA PMID:9359401; IEA; IBA
- ubc-18 (Ubiquitin-conjugating enzyme E2 ubc-18): enables, IDA PMID:19553937; IDA (has input etc-1; has input wwp-1) PMID:23578927; IEA; IBA
- ubc-16 (Ubiquitin-conjugating enzyme E2 W): enables, IEA; ISS; IBA
- let-70 (Ubiquitin-conjugating enzyme E2 2): enables, IMP (occurs in linker cell) PMID:26952214; IEA; IBA

Genes annotated directly: enables, IBA (11):
- uev-2 (UBC core domain-containing protein)
- ubc-24 (UBC core domain-containing protein)
- ubc-6 (UBC core domain-containing protein)
- ubc-17 (putative ubiquitin-conjugating enzyme protein 17)
- uev-3 (UBC core domain-containing protein;Ubiquitin-conjugating enzyme E2 )
- C28G1.10 (UBC core domain-containing protein)
- ubc-3 (UBC core domain-containing protein;UBIQUITIN_CONJUGAT_2 domain-containing protein)
- ubc-20 (UBC core domain-containing protein)
- ubc-22 (UBiquitin Conjugating enzyme)
- ubc-19 (UBC core domain-containing protein)
- ubc-8 (UBC core domain-containing protein)

Genes annotated directly: enables, IEA; IBA (5):
ubc-14, ubc-21, ubc-25, ubc-26, ubc-7

Complexes and other annotated entities (1):
- ubc-13-uev-1 ubiquitin-conjugating enzyme E2 complex: enables, NAS PMID:24595290
